Disease: developmental and epileptic encephalopathy 84
Species: Mus musculus
Database: Alliance of Genome Resources disease annotations
Description: A developmental and epileptic encephalopathy characterized by onset in the first months or years of life of refractory seizures, severely impaired global development, impaired intellectual development, absent speech, and inability to walk that has material basis in homozygous or compound heterozygous mutation in the UGDH gene on chromosome 4p14.
Identifier: DOID:0112219
Synonyms: DEE84; early infantile epileptic encephalopathy 84; EIEE84; Jamuar syndrome; UGDH-RELATED CONDITION
Parent terms: is a early infantile epileptic encephalopathy; is a autosomal recessive disease; is a developmental and epileptic encephalopathy
Evidence codes: IEA electronic annotation

Associated genes (1):
- Ugdh (UDP-glucose dehydrogenase): implicated via orthology, IEA based on UGDH (Hsa)
